GO term: dUMP biosynthetic process
Species: Macaca mulatta
Database: Gene Ontology annotations
Description: The chemical reactions and pathways resulting in the formation of dUMP, deoxyuridine monophosphate (2'-deoxyuridine 5'-phosphate).
Identifier: GO:0006226
Synonyms: dUMP anabolism; dUMP biosynthesis; dUMP formation; dUMP synthesis
Parent terms: is a pyrimidine deoxyribonucleoside monophosphate biosynthetic process; is a pyrimidine deoxyribonucleotide biosynthetic process; is a dUMP metabolic process
Aspect: biological process
Evidence codes: IBA biological aspect of ancestor; IEA electronic annotation

Genes annotated directly (4):
- A0A5F7ZFW5: involved in, IBA; IEA
- DCTD (dCMP deaminase): involved in, IBA
- DUT (deoxyuridine triphosphatase): involved in, IBA; IEA
- A0A5F7ZE21: involved in, IBA; IEA
